Gene group: Torc1 complex (TORC1)
Species: Drosophila melanogaster
Database: FlyBase gene groups
Identifier: FBgg0000906
Parent terms: subgroup of Tor complexes (TOR)

Members (2):
- mTor (mechanistic Target of rapamycin)
- raptor (raptor)
